Gene set: HIST1H1B human tf ARCHS4 coexpression
Species: Homo sapiens
Database: Enrichr library ARCHS4 TFs Coexp
Set type: genes whose expression correlates most with the named gene across public RNA-seq samples
Resource: http://amp.pharm.mssm.edu/archs4

Genes (299):
EIF4B, KIF15, H2BC6, MCM4, BMP2K, TRIP12, H3C2, CDC27, CIP2A, TNFRSF13B, MTOR, TPX2, EBI3, MKI67, NRSN1, H2AC18, PLCG2, H4C2, GCN1, H3C4, H4C13, H2AC8, WDR36, GPR15, URB2,
CCNA2, STIL, H3C8, ATP11B, IGKV1D-39, CKAP5, CCDC134, HCG4P5, H2BC27P, HEATR1, ABCB10, STK26, TNFRSF8, H2BC10, H2AC14, SND1, DDB1, XXBAC-BPG246D15.9, POLQ, AC136616.2, LMNB2, MELK, FCER2, LRBA, ORC1,
H2BC18, WNT10A, HLA-H, UBE2MP1, H2BC14, CD79A, FEN1, CDCA2, H1-3, RP11-514O12.4, CORO7-PAM16, ALYREF, H2AC7, UBASH3B, KNTC1, H3C15, MCM10, RP11-330H6.5, DHFRP1, GDI2, H2BC13, BUB1, INCENP, H3C11, ASCC3,
H3C14, MSH6, H2BC9, HJURP, WDHD1, RIF1, EIF3B, BLM, PDS5A, TNFSF9, NUFIP2, LRPPRC, CHAF1A, H3C1, MCM3, HMMR, AC002310.17, RP11-887P2.3, KIF2C, H2BC15, AHCTF1, LMNB1, VPS13A, NCAPD2, TRIM71,
FANCI, NUP205, RACGAP1, BUB1B, FCRLA, H2AC21, BRCA2, RRM1, H4C6, H4C11, RP11-140L24.4, H2BC17, H2AC13, ANAPC1, MAN2A1, ETF1, H4C8, HASPIN, CLTC, PDCD11, NCAPG, RLIM, PI4K2B, H2AX, IGHV3-43,
RRM2, H2AC20, H4C14, UBA2, EIF1P3, XRCC5, H3C10, RNF169, H3C3, CPOX, ATAD2, H2AC16, DHX15, MCM8, H2AC17, H2BC4, C20orf204, H2AC11, SPAG5, H4C1, KDM1A, RBM12, SP3, PLK4, ST13P19,
RP11-294C11.2, RBM15, AC073850.6, TNPO1, SNX25, H2AC4, H2AC19, TMC5, SEMA7A, SPN, PPP4R2, TMPO, RFWD3, E2F8, H2BC5, NUP153, CEP192, H3C6, BRCA1, DEPDC1, H2BC11, CCT5, H2AC15, IARS1, MCM5,
CAND1, BIRC6, H1-2, PHB2, AMMECR1, KIF20B, SPTA1, TARS1, TOPBP1, MEF2B, H2BC12L, RP1-34B20.21, NCAPH, H2BC26, RELL1, H4C16, CNOT1, SMC4, F8A2, CD70, H1-4, HMGB2, LY75-CD302, PLLP, H2BC8,
ARL5A, PCNA, HNRNPL, HBG2, PTAR1, CDC42P6, CDC25A, NCAPG2, NUP155, SRSF1, TOP2B, FUBP1, IGHV4-61, NSD1, PRKDC, ZNF354B, H4C5, AGPAT5, XPO1, H2BC7, DHX9, WDR74, ICE1, GCSAM, H3P4,
RHAG, KIF14, CEP55, H2BC3, CTD-2116N17.1, PPEF2, LIN28A, H3C13, WAPL, WDR43, CHD8, H2AC12, EIF4HP1, KIF23, KIF11, U91328.2, ASPM, SACS, TRIM10, LBR, KIFC1, SERBP1, CANX, ITGA4, POLA1,
SACK1A, UBR5, POLD1, CAPRIN1, USP24, RP11-490H24.5, USP1, NSD2, HMX3, CCNF, SPTB, DEK, IPO5, SF3B3, RP11-520B13.8, ARHGAP19, WDR76, H2BC12, MTA2, HNRNPU, H4C9, ARHGAP11A, H3C12, EXO1, MCM2,
ZNF367, UGGT1, G3BP1, PRMT1, CR2, MTRNR2L1, RIMBP3C, ANLN, TFRC, TTK, ANK1, AK4P1, OPA1, TLCD4, H4C4, GLRX5, IPO7, PANK3, H2AC6, CENPI, ANGPTL6, H2BC21, DMXL1, RANBP2
